Organism: Homo sapiens
Source: Gene Ontology annotations
Aspect: biological process
Evidence codes: IEA electronic annotation

Genes annotated directly (1):
- ALAS1 (5'-aminolevulinate synthase 1): involved in, IEA

GO term: response to nickel cation
Any process that results in a change in state or activity of a cell or an organism (in terms of movement, secretion, enzyme production, gene expression, etc.) as a result of a nickel cation stimulus.
Identifier: GO:0010045
Synonyms: response to nickel
Parent terms: is a response to metal ion
